Set: RAB25
Species: Homo sapiens
Database: Harmonizome dataset Pathway Commons Protein-Protein Interactions
Description: RAB25, member RAS oncogene family. RAB proteins, such as RAB25, are members of the RAS superfamily of small GTPases that are involved in membrane trafficking. Members of the RAB11 subfamily, including RAB25, control the return of internalized membrane-associated moieties to the cell surface (Caswell et al., 2007 [PubMed 17925226]).[supplied by OMIM, Aug 2009] (NCBI Entrez Gene Database, 57111)
Link: http://www.ncbi.nlm.nih.gov/gene/57111
Set type: interacting protein
Association: protein-protein associations from low-throughput or high-throughput protein-protein interaction data
Measurement: association by data aggregation

Genes (483):
ABR MON2 VPS51 PGAM5 RAB9A ERBB3 RRAS KHDRBS1 VPS33A TNFAIP8 SNX17 MYOF PDS5B REPS1 BLOC1S1 SEPTIN10 VAPA TRAPPC4 TTI1 MAPK3 ZW10 RAC1 CIB1 COG4 VAPB
MED31 VPS33B SMAD4 MCM2 GOPC DOCK1 MOB1B XPO4 VPS28 GSK3B TBC1D4 AP3D1 STX4 HAUS1 TRAPPC3 RBX1 GDI2 VASP RMND1 SGK3 SNX9 VTA1 STAT1 PCTP WDFY3
SACM1L CUX1 RABL2A OXSR1 SCARB2 ARHGAP18 TBC1D1 FLII ANKFY1 PDCD4 SCAMP2 CLN5 CLASP2 NCSTN SNX5 RB1 ATP6V1A HAUS3 RPS6KA4 PITPNM1 EXOC7 MAD2L1 SYNJ2BP SMC4 VRK1
WASHC5 NEDD1 HAX1 VPS45 VPS18 GOLPH3L MVB12A EXOC8 SH3GLB2 RAB20 ANAPC7 SNX2 STOML2 RAB2A ACAP2 NF2 RAB7A EHD4 ARAF RAB43 RAB11FIP5 PPP1CA STARD7 MAPK1 ARHGEF26
VPS26A MAPK8 FGD4 SNX13 RAP1A ARAP3 LRBA GOLGA7 PPT1 TBC1D15 DTNBP1 DCTN2 RANBP1 RAB1A TRAPPC5 DYNC1I2 CHEK1 RHOF VPS16 ARFGEF1 STXBP2 ATG3 HLA-B CTSA ARHGEF2
PIK3R4 ACSF2 TSG101 STXBP3 PLEKHF2 ELMO3 STEAP3 LAMP1 PKIG RHEB AP3S1 CLPB NF1 CSNK2A2 GNAQ WASHC4 PRKAR2A TTC19 TAOK1 GTPBP1 SEPTIN9 EXOC4 TELO2 PMF1 VPS11
NRAS NEU1 ERBIN SLC30A9 SNX1 STAT5A SMAD2 RAP1GDS1 EPB41L2 DIAPH1 ARFGEF2 GOLT1B RAP2B ILK YKT6 VPS52 ATP6V1H KNTC1 COPB2 RIN1 GOSR2 GM2A PTK2B USO1 UBC
NAPG RPS6KA3 AP2A2 IRF9 XPO7 MOSPD2 PITPNA BLOC1S2 WLS PCYOX1 ARL6IP1 AP2M1 TJP2 STK39 VAMP3 ATP6V1E1 EHD1 SDF4 GNA11 PHLDA3 ARHGEF10L ZFPL1 TLN1 CDK5 RALA
RINT1 BNIP1 LYN APPL2 BIN1 PLEKHA1 OPTN SELENBP1 SCFD2 STK38 SCAMP4 ARL8B PICK1 SIGMAR1 ERLIN2 CDC42 FERMT1 CDC42BPB MTOR LEMD3 CDK11A TGFBRAP1 RUFY1 BAIAP2 NSF
SEL1L DOP1B SEPTIN7 MAP2K3 SNX6 HGS SEPTIN8 SFT2D2 ARHGAP17 AP1S1 ATP6V1B2 STAT5B SNX8 SEPTIN11 CISD2 NUDC SNAPIN SCYL1 VPS25 USE1 NEK9 RAB11FIP2 SPC25 RAB1B SCAMP3
AP2B1 CALM1 PIK3R1 ITGB1 TBC1D17 PLEK2 ERGIC1 KIF5B PPM1B DGKQ FNBP1L EXOC6 RIC8A CLTA PTPN9 MVP SNX27 AP2A1 MYO5B RAB5B RAB18 PACSIN2 ITPK1 PDZD8 PRKDC
HTT ARCN1 PDS5A EGFR RANGAP1 SMC1A RAB13 CAB39 PRKAA1 PLIN3 CPLX1 DNM1L SNX4 GOLIM4 RSU1 STX5 PSEN1 OSBPL3 EXOC5 TMED1 ARHGAP8 SEPTIN2 ABI1 EPB41L5 NAGLU
STX17 VPS39 RAB8A COG3 ATP6V1D ARHGAP1 CLCN7 ACVR1 SNX12 SEC31A SKP1 RAB3GAP2 TAOK3 GALC OSBPL11 TUBGCP2 ATP6V1C2 GOLPH3 EPHB2 RRAS2 MYO6 BMPR1B TSC1 KPTN LIN7C
PPP2R1B COPZ1 MAP2K4 LAMTOR3 MAP1S NKIRAS2 KLC1 AP3M1 TAGLN2 TBC1D10B ROCK1 SMC3 PTPN6 MAPKAPK2 CHMP6 WDFY1 RAB11FIP1 COG5 MAPK14 NIBAN2 SNTB2 CKAP5 TXLNA DYNLL1 ANXA6
GAPVD1 SNAP23 STX7 ZWILCH STX12 BCAP31 AP3B1 RPS6KA5 HOOK2 GADD45GIP1 VPS36 LAMP2 TNK1 OSBPL8 SYK SH2D3A JAK1 SH3BP1 SMURF2 PTP4A1 D2HGDH SNAP29 STAT6 MAPK13 CSNK1D
PRKAG1 DYNLRB1 NEK6 CDC42SE2 DYNC1LI2 COPB1 RHOT2 EXPH5 HIP1 EXOC3 TGFBR1 ARFRP1 TAP2 CDC42BPG ERGIC2 HIP1R PRKAB1 PSAP STX3 DOCK5 COPE KLC4 BLOC1S4 PHLDA2 RHOG
MAP2K2 TBC1D9B VPS35 CDIPT STX18 PTK2 ARF6 RAB21 CHP1 ADRM1 URGCP SHD SNX7 AGK TM9SF1 STAT3 ARL15 IST1 GBF1 VPS29 SNF8 SEC22B NCAPG EXOC2 GPRC5A
SNX14 PTPN1 SNX3 WASH2P UNC93B1 ATP4A VPS37B CALR KLC2 XPOT KIF11 RPS6KA1 ANXA9 GBA1 CDK1 RHOT1 SH3GLB1 PPP2R2A ARHGEF1 SEC61A1 DYNC1LI1 PLA2G4A TAP1 ATP6V0C RALB
SEC61G NAAA ARL2 EXOC1 SCAMP1 SH3GL2 LANCL1 HOOK1 TRIM28 YIF1A GRTP1 FIG4 ARL5A RAB5A VAC14 OSBP USP9X CASK RAB11FIP3 CDC23 LSG1 NAPA AP2S1 STAM RAB35
SNX15 DUSP3 SEC61B RHOA FGD3 ATR GOSR1 ECSIT
